ywhah
Homo sapiens, Harmonizome dataset GeneRIF Biological Term Annotations

tyrosine 3-monooxygenase/tryptophan 5-monooxygenase activation protein, eta. This gene product belongs to the 14-3-3 family of proteins which mediate signal transduction by binding to phosphoserine-containing proteins. This highly conserved protein family is found in both plants and mammals, and this protein is 99% identical to the mouse, rat and bovine orthologs. This gene contains a 7 bp repeat sequence in its 5' UTR, and changes in the number of this repeat have been associated with early-onset schizophrenia and psychotic bipolar disorder. [provided by RefSeq, Jun 2009] (NCBI Entrez Gene Database, 7533)

Set type: biological term
Association: gene-biological term associations from literature-supported statements describing functions of genes
Measurement: association by literature curation

Genes (2):
GREM1, YWHAH
